Transcription factor: IRX3 (iroquois homeobox 3)
Species: Homo sapiens
Database: DoRothEA, low-confidence levels D and E
Confidence scale: A (highest, curated) to E (lowest, predicted from motifs or co-expression)

Confidence E, positive mode of regulation (106):
AACS ACVRL1 ADRA2C AFAP1L1 AQP3 ARHGEF19 ARHGEF5 BAIAP2 BIK BSPRY C14orf180 C15orf61 C1orf210 CAMSAP3 CD164L2 CDS1 CEACAM1 CEBPA CELSR1 CLDN4 CNKSR1 CRACDL CXCL17 CYP4B1 CYP4X1
DEGS2 DLK2 DMKN DPYSL3 DSP DUOX1 ECHDC3 EFNA4 EHF ELMO3 EML1 EML2 EPHA1 ESAM FAM110A FAM110D FAM43A FGFR3 GABRE GPRC5C GRHL2 HOOK2 IGSF3 ILDR1 IRX1
IRX2 IRX2-DT IRX4 IRX5 ITGA7 JUP KANK3 KRT8 LEF1 LIPH LMTK3 LRRC31 LSR MARK2 MYCL NOVA2 OVOL2 PKP3 PLA2G4F PLIN5 PNLIPRP3 PPP1R37 PROSER2 RAB25 RASSF10
RBBP8NL RNF43 SACK1H SASH1 SCNN1A SCNN1B SEMA3F SGF29 SHROOM2 SLC25A10 SLC29A2 SLC4A11 SMAGP SMIM22 STAP2 SYNE4 SYT17 SYTL1 TBC1D2 TEK TFAP2A TFCP2L1 TLCD1 TMEM238 TMEM54
TMEM61 TRIM29 TST USP43 WNT7B ZBTB7B
